larval abdominal 4 anterior commissure
Drosophila melanogaster, FlyBase phenotype annotations (phenotypic class, or the anatomical structure affected)

Any larval abdominal anterior commissure (FBbt:00001110) that is part of some larval abdominal 4 neuromere (FBbt:00111036).

Identifier: FBbt:00001114
Parent terms: is a larval abdominal anterior commissure; part of larval abdominal 4 neuromere

Genes whose perturbation gives this phenotype (1):
- pnt (pointed): pnt<Δ56> PMID:8244007; pnt<Δ18> PMID:8244007
